Organism: Homo sapiens
Source: Harmonizome dataset HMDB Metabolites of Enzymes
Set type: metabolite
Association: protein-metabolite associations by manual literature curation
Measurement: association by literature curation

Genes (34):
APOA1, APOA4, APOA5, APOB, APOC3, APOE, CD36, CEL, CES1, CETP, CPT1A, CPT1B, CPT2, DGAT1, DGAT2, LIPA, LIPC, LIPE, LIPF, LIPG, LPL, MGLL, MOGAT1, MOGAT2, MOGAT3,
MTTP, P4HB, PLB1, PNLIP, PNLIPRP1, PNLIPRP2, PNPLA3, PNPLA4, SLC27A1

Gene set: TG(20:4(8Z,11Z,14Z,17Z)/20:4(8Z,11Z,14Z,17Z)/22:5(7Z,10Z,13Z,16Z,19Z))
Link: http://www.hmdb.ca/metabolites/HMDB55663
